Protein Misfolding Disorders
Homo sapiens, Enrichr library DisGeNET

Set type: genes associated with a disease
Resource: https://www.disgenet.org

Genes (21):
PAH, MAPT, TTR, PMP22, MYOC, NLRP3, CFTR, PRPF6, HSP90AA1, HDAC9, COCH, HSF2, SOD1, SERPINA1, CEACAM1, BGLAP, CEL, SLC25A4, HSPA4, HNF4A, HSPB8
